Organism: Mus musculus
Source: MSigDB 2026.2.Mm, GO molecular function

Members (10):
Mtmr6, Ptprq, Mtmr14, Mtmr4, Mtmr1, Mtm1, Mtmr3, Synj1, Mtmr2, Synj2

Gene set: GOMF_PHOSPHATIDYLINOSITOL_3_5_BISPHOSPHATE_3_PHOSPHATASE_ACTIVITY
phosphatidylinositol-3,5-bisphosphate 3-phosphatase activity
Exact source: GO:0052629
